Organism: Homo sapiens
Source: CellMarker 2.0
Tissue: Stomach
Condition: Gastric Cancer

Marker genes (8):
- CDH17 (cadherin 17): experiment (PMID 35087207)
- CDH1718: experiment (PMID 35087207)
- CEACAM: experiment (PMID 35087207)
- CEACAM5 (CEA cell adhesion molecule 5): experiment (PMID 35087207)
- KRT8 (keratin 8): experiment (PMID 35087207)
- MUC13 (mucin 13, cell surface associated): experiment (PMID 35087207)
- MUC1318: experiment (PMID 35087207)
- REG4 (regenerating family member 4): experiment (PMID 35087207)

Cell type: Intestinal gastric cancer cell, Stomach, Gastric Cancer
Papers: Single-cell analysis of gastric pre-cancerous and cancer lesions reveals cell lineage diversity and intratumoral heterogeneity. NPJ precision oncology 2022 (PMID 35087207)
